GO term: microtubule binding
Species: Xenopus tropicalis
Database: Gene Ontology annotations
Description: Binding to a microtubule, a filament composed of tubulin monomers.
Identifier: GO:0008017
Parent terms: is a tubulin binding
Child terms with annotated genes: microtubule plus-end binding (9); microtubule minus-end binding (11)
Aspect: molecular function
Evidence codes: EXP inferred from experiment; IBA biological aspect of ancestor; IEA electronic annotation; ISS sequence or structural similarity

Genes annotated directly (8):
- abraxas2 (abraxas 2, BRISC complex subunit): enables, ISS; IBA
- cfap157 (cilia and flagella associated protein 157): enables, ISS; IBA
- kif11 (kinesin family member 11): enables, IEA; ISS
- nde1 (nudE neurodevelopment protein 1): enables, IEA; ISS; IBA
- reep4 (receptor accessory protein 4): enables, ISS; IBA
- ska1 (spindle and kinetochore associated complex subunit 1): enables, IEA; ISS
- spast (spastin): enables, ISS; IEA
- trim36 (tripartite motif containing 36): enables, EXP (part of dorsal/ventral axis specification) PMID:19675128

Genes annotated directly: enables, IEA; IBA (47):
apc apc2 ccdc181 cenpe cep57 cep57l1 dst fmn1 hook1 hook2 hook3 kif13a kif13b kif20a kif22 kif23 kif26a kif26b kif28 kif3a kif3c kif6 kif9 kifc2 kifc3
LOC100490298 LOC100490836 LOC100497128 LOC101731882 LOC108648793 LOC108648901 LOC116407755 LOC116407776 map10 map1a map1b map1s map2 map4 map6 mapt ndel1 prc1 prc1.2 saxo2 ska2 XB5953084

Genes annotated directly: enables, IEA (64):
camsap1, camsap2, camsap3, ccdc187, cenpf, cep350, dctn1, dcx, dnah10, drc4, drg1, gas2, gas2l1, gas2l2, gas2l3, itf54, jakmip1, jakmip2, jakmip3, katna1, katnal1, katnal2, katnb1, katnbl1, kif14,
kif14l, kif15, kif16b, kif17, kif18a, kif18b, kif19, kif19l, kif1a, kif1b, kif1c, kif20b, kif21a, kif21b, kif24, kif27, kif2a, kif2c, kif3b, kif4a, kif5a, kif5b, kif5c, kif7, kifc1,
LOC100490157, LOC100491511, LOC100494653, LOC100495047, LOC105946701, macf1, mapre1, mapre2, mapre3, mid1, rgs14, saxo6, spag8, stard9

Genes annotated directly: enables, ISS (6):
- ska3 (spindle and kinetochore associated complex subunit 3)
- fmr1 (fragile X messenger ribonucleoprotein 1)
- ndc80 (NDC80 kinetochore complex component)
- jmy (junction mediating and regulatory protein, p53 cofactor)
- wdr90 (WD repeat domain 90)
- cep44 (centrosomal protein 44kDa)

Genes annotated directly: enables, IBA (54):
- abraxas1 (abraxas 1, BRCA1 A complex subunit)
- ccdc66 (coiled-coil domain containing 66)
- ccdc69 (coiled-coil domain containing 69)
- ccdc88a (coiled-coil domain containing 88A)
- ccdc88b (coiled-coil domain containing 88B)
- ccdc88c (coiled-coil domain containing 88C)
- ccser2 (coiled-coil serine rich protein 2)
- cdk5rap2 (CDK5 regulatory subunit associated protein 2)
- cgn (cingulin)
- ckap5 (cytoskeleton associated protein 5)
- clasp1 (cytoplasmic linker associated protein 1)
- cript (CXXC repeat containing interactor of PDZ3 domain)
- dlgap5 (discs large homolog associated protein 5)
- dnai7 (dynein axonemal intermediate chain 7)
- dnm1 (dynamin 1)
- dnm1l (dynamin 1-like)
- dnm2 (dynamin 2)
- dnm3 (dynamin 3)
- eml1 (EMAP like 1)
- eml3 (echinoderm microtubule associated protein like 3)
- eml4 (echinoderm microtubule associated protein like 4)
- eml5 (echinoderm microtubule associated protein like 5)
- eml6 (echinoderm microtubule associated protein like 6)
- fmn2 (formin 2)
- fsd1 (fibronectin type III and SPRY domain containing 1)
- gtse1 (G2 and S-phase expressed 1)
- haus6 (HAUS augmin like complex subunit 6)
- LOC100485551 (protein spire homolog 1)
- map1lc3a (microtubule associated protein 1 light chain 3 alpha)
- map1lc3b (microtubule associated protein 1 light chain 3 beta)
- map9 (microtubule associated protein 9)
- mast2 (microtubule associated serine/threonine kinase 2)
- mid2 (midline 2)
- mtcl1 (microtubule crosslinking factor 1)
- mtrr (5-methyltetrahydrofolate-homocysteine methyltransferase reductase)
- mtus1 (microtubule associated scaffold protein 1)
- mtus2 (microtubule associated scaffold protein 2)
- mx1 (MX dynamin-like GTPase 1)
- nusap1 (nucleolar and spindle associated protein 1)
- opa1 (optic atrophy 1 (autosomal dominant))
- reep1 (receptor accessory protein 1)
- reep2 (receptor accessory protein 2)
- reep3 (receptor accessory protein 3)
- rmdn1 (regulator of microtubule dynamics 1)
- rmdn2 (regulator of microtubule dynamics 2)
- rmdn3 (regulator of microtubule dynamics 3)
- spata4 (spermatogenesis associated 4)
- spef1 (sperm flagellar 1)
- spire1 (spire-type actin nucleation factor 1)
- spire2 (spire-type actin nucleation factor 2)
- togaram1 (TOG array regulator of axonemal microtubules 1)
- togaram2 (TOG array regulator of axonemal microtubules 2)
- tpgs1 (tubulin polyglutamylase complex subunit 1)
- znf207 (zinc finger protein 207)

Further genes annotated to more specific terms (13):
tubgcp3, tbcb, clip3, clip2, clip4, haus4, clip1, tubgcp5, haus7, tubgcp6, tubgcp4, tubgcp2, numa1
